Organism: Homo sapiens
Source: Probes & Drugs

Targets (12):
- ALDH1A1 (aldehyde dehydrogenase 1 family member A1): biochemical pActivity 4.65
- LEF: biochemical pActivity 4.9
- MAPT (microtubule associated protein tau): biochemical pActivity 5.65
- NFKB1 (nuclear factor kappa B subunit 1): biochemical pActivity 5.01
- NFKB2 (nuclear factor kappa B subunit 2): biochemical pActivity 5.01
- NPC1 (NPC intracellular cholesterol transporter 1): biochemical pActivity 5.6
- NPSR1 (neuropeptide S receptor 1): biochemical pActivity 4.8
- RAB9A (RAB9A, member RAS oncogene family): biochemical pActivity 5.65
- RELA (RELA proto-oncogene, NF-kB subunit): biochemical pActivity 5.01
- RORC (RAR related orphan receptor C): biochemical pActivity 5.4
- SMN1 (survival of motor neuron 1, telomeric): biochemical pActivity 5.15
- TP53 (tumor protein p53): biochemical pActivity 4.95

Compound: WAY-324050
